microRNA set: ECH1
Species: Homo sapiens
Database: miEAA, miRTarBase mature

microRNAs (7):
hsa-miR-186-5p, hsa-miR-320a-3p, hsa-miR-193b-3p, hsa-miR-23b-3p, hsa-miR-26b-5p, hsa-miR-340-5p, hsa-miR-378a-3p
